# selenium response variant

Organism: Caenorhabditis elegans
Source: WormBase phenotype annotations

Animals exhibit variations in their response to selenium compared to that observed in control animals.

Genes whose perturbation gives this phenotype (24):
- age-1 (Phosphatidylinositol 3-kinase age-1): (allele) WBPaper00044686
- akt-1 (Serine/threonine-protein kinase akt-1): (allele) WBPaper00044686
- C08A9.3 (SID1 transmembrane family member 1): (allele) WBPaper00044686
- cha-1 (Choline O-acetyltransferase): (allele) WBPaper00041069
- daf-16 (Forkhead box protein O): (allele) WBPaper00044686
- daf-18 (Phosphatidylinositol 3,4,5-trisphosphate 3-phosphatase and dual-specificity protein phosphatase daf-18): (allele) WBPaper00044686
- daf-2 (Insulin-like receptor subunit beta;Protein kinase domain-containing protein;receptor protein-tyrosine kinase): (allele) WBPaper00044686
- dpt-1 (Dipeptidyl peptidase 3): (allele) WBPaper00044686
- glrx-21 (Glutaredoxin domain-containing protein): (allele) WBPaper00037145
- lev-1 (Acetylcholine receptor subunit beta-type lev-1): (allele) WBPaper00041069
- pdk-1 (3-phosphoinositide-dependent protein kinase 1): (allele) WBPaper00044686
- pink-1 (Serine/threonine-protein kinase pink-1, mitochondrial): (allele) WBPaper00044686
- R13H8.3 (ncRNA): (allele) WBPaper00044686
- R13H8.5 (ncRNA): (allele) WBPaper00044686
- R13H8.6: (allele) WBPaper00044686
- snb-1 (Synaptobrevin-1): (allele) WBPaper00041069
- sod-2 (Superoxide dismutase): (allele) WBPaper00044686
- sod-3 (Superoxide dismutase): (allele) WBPaper00044686
- thoc-5 (THO complex subunit 5): (allele) WBPaper00037145
- unc-17 (Vesicular acetylcholine transporter unc-17): (allele) WBPaper00041069
- unc-29 (Acetylcholine receptor subunit beta-type unc-29): (allele) WBPaper00041069
- unc-38 (Acetylcholine receptor subunit alpha-type unc-38): (allele) WBPaper00041069
- unc-49 (Gamma-aminobutyric acid receptor subunit beta;Neur_chan_memb domain-containing protein;Neurotransmitter-gated ion-channel ligand-binding domain-containing protein;Neurotransmitter-gated ion-channel transmembrane domain-containing protein;uncharacterized protein): (allele) WBPaper00041069
- unc-63 (Acetylcholine receptor subunit alpha-type unc-63): (allele) WBPaper00041069

Identifier: WBPhenotype:0002256
Parent terms: is a chemical response variant; is a metal response variant
